Negative Regulation of Smooth Muscle Cell Apoptotic Process (GO:0034392)
Homo sapiens, Enrichr library GO Biological Process 2026

Set type: genes annotated to a Gene Ontology biological process
Resource: http://www.geneontology.org/

Genes (11):
LRP6 STUB1 APOH MAP2K5 MAPK7 LYPD3 DNMT1 GRIA4 DIPK2A IGF1 ESR1
